PMC11202538__F1
Homo sapiens, Harmonizome dataset PFOCR Pathway Figure Associations 2024

Canonical Shh signalling pathway (Pathway Figure Optical Character Recognition, )

Study: PMC11202538
Link: https://pfocr.wikipathways.org/figures/PMC11202538__F1.html
Set type: pathway
Association: protein-pathway associations extracted from figures in published literature
Measurement: association by literature curation

Genes (9):
GLI1 GLI2 KIF7 NANOG PTCH1 SHH SMO SOX2 SUFU
